# abnormality of small intestinal villus morphology

Organism: Homo sapiens
Source: Harmonizome dataset HPO Gene-Disease Associations
Set type: phenotype
Association: gene-phenotype associations by mapping disease genes to disease phenotypes
Measurement: association by data aggregation

Genes (14):
- SKIC3 (SKI3 subunit of superkiller complex)
- FOXP3 (forkhead box P3)
- MPI (mannose phosphate isomerase)
- CIITA (class II major histocompatibility complex transactivator)
- SPINK5 (serine peptidase inhibitor Kazal type 5)
- EPCAM (epithelial cell adhesion molecule)
- RFXAP (regulatory factor X associated protein)
- ALG3 (ALG3 alpha-1,3- mannosyltransferase)
- RFX5 (regulatory factor X5)
- MYO5B (myosin VB)
- SKIC2 (SKI2 subunit of superkiller complex)
- ADAM17 (ADAM metallopeptidase domain 17)
- RFXANK (regulatory factor X associated ankyrin containing protein)
- PCSK1 (proprotein convertase subtilisin/kexin type 1)

Link: http://compbio.charite.de/hpoweb/showterm?id=HP:0011472
